Pomatoschistus minutus: curated Gene Ontology annotations
Source: UniProt-GOA
Evidence codes: ISS sequence or structural similarity

G protein-coupled opsin signaling pathway (biological process, GO:0016056)
- rho (Rhodopsin): involved in, ISS

absorption of visible light (biological process, GO:0016038)
- rho: involved in, ISS

transducin-mediated opsin signaling pathway (biological process, GO:0141190)
- rho: involved in, ISS

11-cis retinal binding (molecular function, GO:0005502)
- rho: enables, ISS

G protein-coupled photoreceptor activity (molecular function, GO:0008020)
- rho: enables, ISS

membrane (cellular component, GO:0016020)
- rho: located in, ISS

photoreceptor disc membrane (cellular component, GO:0097381)
- rho: located in, ISS

plasma membrane (cellular component, GO:0005886)
- rho: located in, ISS
